Compound: PD231759
Species: Homo sapiens
Database: Probes & Drugs

Targets (11):
- AMPC: biochemical pActivity 4.95
- CYP1A2 (cytochrome P450 family 1 subfamily A member 2): biochemical pActivity 5.5
- CYP2C19 (cytochrome P450 family 2 subfamily C member 19): biochemical pActivity 6.2
- CYP2C9 (cytochrome P450 family 2 subfamily C member 9): biochemical pActivity 6.25
- CYP2D6 (cytochrome P450 family 2 subfamily D member 6 (gene/pseudogene)): biochemical pActivity 4.8
- FTL (ferritin light chain): biochemical pActivity 5.05
- KMT2A (lysine methyltransferase 2A): biochemical pActivity 4.85
- L3MBTL1 (L3MBTL histone methyl-lysine binding protein 1): biochemical pActivity 4.7
- MAPT (microtubule associated protein tau): biochemical pActivity 5.1
- MEN1 (menin 1): biochemical pActivity 4.85
- NPSR1 (neuropeptide S receptor 1): biochemical pActivity 4.9
